Aplasia/Hypoplasia of the eyebrow
Homo sapiens, DisGeNET, all sources

UMLS: C4021956
Class: Finding

Score 0.1 to 0.3 (52):
- ADA (adenosine deaminase)
- AHSG (alpha 2-HS glycoprotein)
- ALOX12B (arachidonate 12-lipoxygenase, 12R type)
- BRAF (B-Raf proto-oncogene, serine/threonine kinase)
- COL3A1 (collagen type III alpha 1 chain)
- DSC3 (desmocollin 3)
- EDA (ectodysplasin A)
- FLI1 (Fli-1 proto-oncogene, ETS transcription factor)
- GJB2 (gap junction protein beta 2)
- HBA1 (hemoglobin subunit alpha 1)
- HBA2 (hemoglobin subunit alpha 2)
- IL2RG (interleukin 2 receptor subunit gamma)
- IL7R (interleukin 7 receptor)
- ITGB6 (integrin subunit beta 6)
- KRAS (KRas proto-oncogene, GTPase)
- LIG4 (DNA ligase 4)
- LMNA (lamin A/C)
- OTX2 (orthodenticle homeobox 2)
- PCNT (pericentrin)
- PRRX1 (paired related homeobox 1)
- PPP1CB (protein phosphatase 1 catalytic subunit beta)
- MAP2K1 (mitogen-activated protein kinase kinase 1)
- MAP2K2 (mitogen-activated protein kinase kinase 2)
- RAG1 (recombination activating 1)
- RAG2 (recombination activating 2)
- RMRP (RNA component of mitochondrial RNA processing endoribonuclease)
- RPL21 (ribosomal protein L21)
- SNRPE (small nuclear ribonucleoprotein polypeptide E)
- SULT2B1 (sulfotransferase family 2B member 1)
- TGM1 (transglutaminase 1)
- SHOC2 (SHOC2 leucine rich repeat scaffold protein)
- NAA10 (N-alpha-acetyltransferase 10, NatA catalytic subunit)
- SF3B4 (splicing factor 3b subunit 4)
- ZMPSTE24 (zinc metallopeptidase STE24)
- GJB6 (gap junction protein beta 6)
- ABCA12 (ATP binding cassette subfamily A member 12)
- RIPK4 (receptor interacting serine/threonine kinase 4)
- CHD7 (chromodomain helicase DNA binding protein 7)
- HR (HR lysine demethylase and nuclear receptor corepressor)
- WDR35 (WD repeat domain 35)
- ALOXE3 (arachidonate epidermal lipoxygenase 3)
- EDA2R (ectodysplasin A2 receptor)
- DCLRE1C (DNA cross-link repair 1C)
- EPS8L3 (EPS8 signaling adaptor L3)
- DCAF17 (DDB1 and CUL4 associated factor 17)
- WNT10A (Wnt family member 10A)
- TWIST2 (twist family bHLH transcription factor 2)
- SDR9C7 (short chain dehydrogenase/reductase family 9C member 7)
- CYP4F22 (cytochrome P450 family 4 subfamily F member 22)
- DNAJC21 (DnaJ heat shock protein family (Hsp40) member C21)
- NIPAL4 (NIPA like domain containing 4)
- LIPN (lipase family member N)
